Organism: Canis lupus familiaris
Source: Gene Ontology annotations
Aspect: biological process
Evidence codes: IBA biological aspect of ancestor; IEA electronic annotation

Genes annotated directly (2):
- KANK2 (KN motif and ankyrin repeat domains 2): involved in, IBA; IEA
- ZNF366 (zinc finger protein 366): involved in, IBA; IEA

Genes annotated directly: involved in, IEA (6):
- LBH (LBH regulator of WNT signaling pathway)
- CNOT1 (CCR4-NOT transcription complex subunit 1)
- CNOT9 (CCR4-NOT transcription complex subunit 9)
- CDK12 (cyclin dependent kinase 12)
- TP63 (tumor protein p63)
- BRCA1 (BRCA1 DNA repair associated)

GO term: negative regulation of intracellular estrogen receptor signaling pathway
Any process that stops, prevents, or reduces the frequency, rate or extent of the activity of an intracellular estrogen receptor signaling pathway.
Identifier: GO:0033147
Synonyms: negative regulation of estrogen receptor signalling pathway
Parent terms: is a negative regulation of intracellular steroid hormone receptor signaling pathway; is a regulation of intracellular estrogen receptor signaling pathway
Regulates: negatively regulates estrogen receptor signaling pathway
